Gene set: MP0010678 abnormal skin adnexa
Species: Mus musculus
Database: Enrichr library MGI Mammalian Phenotype Level 3
Set type: genes associated with a phenotype

Genes (577):
Polg, Ctnna1, RGSC836, Msx1, Bdkrb2, RGSC745, Ophn1, Pdx1, Cited1, Wc, Mybl1, Col19a1, Bcl2a1a, Cbl, Fign, Stat3, XMO6, Frl, Gsn, Msx2, Diaph1, Cdk5rap2, Ctse, Hoxc13, Amhr2,
PFZ, Alaa1, Cyp7a1, Cdsn, Ift88, Mapk8, Sox11, Ctnnd1, Pax3, Ncoa3, Il2rb, Taf4, WA1L, RGSC496, Nrg3, Lepr, Elf5, Fgf5, Sox10, RGSC1130, Atp7b, RGSC1453, SKC38, Terc, Erbb3,
Fbln5, APHL, Krt25, Cdh1, Brca2, RGSC357, Egfr, GSFCCO2, Ctnnb1, Rb1, Rxra, Jak2, Arid4a, Sirt1, Rac1, Map2k1, Plcg1, Csf1, Tgfa, Mcm2, us, Lta, Aprt, Csf1r, gnd,
Mmp14, ro, Ncoa6, Barx2, Lef1, Lmna, SKC2, Dlx5, Bckdk, Foxq1, Krt10, Lrp4, Per2, Tnfsf11, Rspo2, sgl, Brca1, Frem2, Cux1, Strg, Mib1, Edaradd, Alx4, Atr, Vegfa,
Pnn, GSFRCO010, Lbr, Ptch1, HAG, Nme1, GSFALI4, Prlr, Runx1, Gli2, Drd1, Arnt, Sdc1, Prkn, Fig4, Bcat2, Mpv17, Igf1, Ppard, XMO3, Atf4, Tgm3, Efnb1, Lif, Lrig1,
Adamts20, Fgf7, Trpv3, Mtv2, Stat5a, Kiss1, RGSC1583, Oxt, Chek1, Bcl2l11, Ptk2, Nr3c1, Psen1, Pmel, Acads, Krt17, Sha, ALO2, Slc31a1, Dicer1, Mc5r, Eda, Ccne1, Krt27, Dsc1,
Golm1, Uaca, SKC8, Prl, Neurl1a, Bin1, Ets2, Bda, Mhstq1, RGSC1816, PSDS1L, Cd34, Krt6b, Hpse, Twist2, Nsdhl, Rora, Fntb, Gpat4, Tcf3, Bsx, Ccnd1, Lrrk2, SKC1, Stat5b,
Id2, DSK8, crhx, Ovol1, TBARE, Hoxa9, Cyp7b1, Fkbp4, Snca, NY, Ldlr, Vdr, Ids, CAL5, Muc1, Rce1, Inhbb, Becn1, Pzp2, Runx2, Irf6, Dsg3, Akt1, Gli3, B4galt1,
Timp3, Recql4, Apoe, Bmp7, Abcc6, Ctsc, Apc, Adamts2, Rhbdf2, Efemp1, Atp7a, Igf1r, Corin, Stpy, Fhit, Prokr2, Smn1, Cdkn2b, Npy4r, Ephx1, Trps1, Xiap, Erbb2, Krt14, ALO1,
Ddr1, St14, Hjv, Pofut1, Phb1, gdn, Pggt1b, Dst, Map3k14, Fnld, Spink5, Lyz2, Xdh, Arhgap5, Krt6a, Cav1, Nr4a1, wal, Bloc1s3, Paf, Grhl1, Raf1, Col17a1, Ube3a, Slitrk5,
Gnrhr, Itgb6, Etv4, sch, Mnt, Hoxb8, Hoxc6, Elovl3, Aqp2, Slc35c1, Dsc3, Sharpin, Sp6, Dsg4, WC2, Man2a1, Acd, Mir212, Ncoa1, Dsp, Dbnl, Mecp2, RGSC1887, Fras1, Soat1,
Chd2, Pkp3, Dalir, Ercc2, Fst, Snap25, Ncoa2, Creb3l4, RGSC441, Ripk4, Mapt, olt, Pten, Bmal1, SHAR, scb, Ssq, Zdhhc13, Ctsl, Rag2, XMO5, Celsr1, Scd1, BLFF, FRZL,
lgh, Cst6, ITA, GRO28, Gjb2, Pgr, Nhlh2, RGSC851, MFS, Foxc1, Cdh3, Eng, Pstpip2, SKHR, RGSC977, Itga2, Gal, THNH, Sgk3, Plcd1, NAD, Ephb6, BHRD, Ikbkg, Gata3,
Itgb2, Gnas, Pou3f4, Lamp1, Sftpc, Fas, Traf6, Htatip2, Lum, Nlrp3, Cbs, Tpp2, Sox18, RGSC1553, Cacna1a, Irf2, Scg5, Tnfrsf11a, Ptprf, Gulo, wam, Ptch2, Cebpb, Asprv1, Cdc42,
Mfge8, cpy, Kiss1r, Slc30a4, Mir132, Emx1, Xpc, Relb, GSFSCO7, Mrs2, Inhba, Nog, Chuk, Gsdma3, E2f2, Foxp3, mt-Rnr2, Trpv6, Nit1, Lhx2, Sufu, Col1a1, Dlx6, Areg, Etv6,
Mrtfa, Reln, Ngfr, Mgrn1, Kcnn2, In(15)4H, Slc24a5, XMO4, Shh, Ass1, QBAL, Atp2a2, Fyn, Hephl1, SKC37, Pts, Ndufs4, CRF16, Itpkb, Klf4, soc, CALRE, CAL6, Spint1, Ptpn6,
Nek1, Clcn1, STOL, Thra, Slc39a2, Btn1a1, Trp63, Smad4, Cask, Pin1, Fgfr2, Ahr, Cldn1, Ctsb, Mocs1, ao, Itga3, Esr1, Orai1, GSFWNW, Tom1l2, Fgf10, CLS, Sox9, Edar,
Lats1, Zmpste24, Tyr, Ksr1, Spta1, Foxe1, Liph, Hoxd13, Pxmp2, Hmga2, CAL3, Krt33a, Cdkn2c, Cdkn1a, CAL2, SKC6, Naglu, Lpin1, Gprc6a, Itgb4, Adam17, Arcn1, Nfkbiz, Arhgap1, Nos2,
Sack1g, Atp8a2, Map1b, jd, Ttc7, fd, CAL7, Pparg, E4f1, Aifm1, Il6, exf, Smad3, Slc27a4, Dgat1, SLCK, En1, Ryr1, Krt75, Ctsa, Ppp1r13l, Pot1b, Nfkb1, Ve, Tal,
Agap2, Foxn1, Cisd2, Lmx1b, E2f5, Kitl, Lyst, SKC40, Rln1, Htra2, Ps, Shc1, Foxb1, Chrnb2, RGSC961, Foxa1, Zdhhc21, Clps, Runx3, Tmprss6, Prss8, M2.8.6DJBA, Supv3l1, Aft, Far,
Timm23, Itgb1, RGSC1475, Plg, Neo1, thf, Aars1, Adipoq, Lactb2, Acp2, Cnr2, IEC, Spink1, Gja1, Nfkb2, Hras, DSK6, Hif1a, Efnb2, Kmt2a, Cd44, Erbb4, Ntn1, Zfp36, Fzd6,
Rbl1, CSTZA, Terf1, Med1, Sav1, Idua, Krt71, Hells, Lalba, Mta2, Ptprd, Mthfr, Ccw, Ifng, Sgsh, Nrg1, Rela, Rbpj, Pygo2, Kras, Hprt1, Dlx3, Tbx3, Rxfp1, Stk11,
Bmpr1a, pf, WF, Trp53, Tbk1, XMO2, Noa, Il6st, Esr2, E2f3, Gab1, Mpzl3, Lrp6, SNTHR2, Sox21, TMGC39, seb, Aebp1, CRF5, Sfn, L1cam, Col7a1, Mab21l1, alp, Mitf,
Notch1, Tgfb1
